Organism: Rattus norvegicus
Source: Gene Ontology annotations
Aspect: biological process
Evidence codes: IEA electronic annotation; ISO sequence orthology

Genes annotated directly (2):
- Tnfaip6 (TNF alpha induced protein 6): involved in, IEA; ISO
- Loxl3 (lysyl oxidase-like 3): involved in, ISO

GO term: fibronectin fibril organization
A process that is carried out at the cellular level which results in the assembly, arrangement of constituent parts, or disassembly of a fibronectin fibril.
Identifier: GO:1905590
Parent terms: is a supramolecular fiber organization
